hsa-miR-4760-3p
Homo sapiens, Harmonizome dataset TargetScan Predicted Nonconserved microRNA Targets

Link: http://www.targetscan.org/cgi-bin/targetscan/vert_70/targetscan.cgi?mirg=hsa-miR-4760-3p
Set type: microRNA
Association: target gene-microRNA associations predicted using nonconserved miRNA seed sequences
Measurement: association by computational motif search

Genes (612):
ZNF90, MMP20, ZBTB40, KIF4B, KIF4A, KLHL4, KLRC1, PRR16, BCHE, SLC9B1, ZDHHC20, GDAP2, CTNNA1, ELF5, KLRC2, CCN3, SOST, RASGRF1, RNF212, ZNF506, MEAK7, ADK, PPBP, DDX59, LRRC70,
PNPLA1, IPO7, VPS13B, GALNT11, ARMC8, CC2D2A, NGDN, GPR34, ZBTB1, LCTL, PML, RDH11, MAP10, CARD6, C6orf58, HECTD2, HAUS6, CCDC85A, IFRD1, DENND4C, ZNF518A, TNKS2, SLC16A9, NLGN1, FNDC3B,
RCHY1, TSLIG1, THBD, TBC1D9B, DTNA, RECQL, MDGA2, HDAC8, SLC30A9, PARD3, CAP2, ASPH, ZNF354A, ZNF274, TMPRSS11A, TRABD2B, RNASE7, IQGAP2, CD47, CCDC14, SOAT1, LSM6, PAK1IP1, RAB27B, VWDE,
PJVK, RPRD1A, MAN2B2, EMC8, ZNF326, GPM6B, IAPP, RABGGTB, PATE1, MCF2, CSTF3, LIG3, ARID2, STOML3, HSPG2, PSG11, GPHN, WDR55, DNAJC10, UBXN2B, C12orf76, PCDH20, CEP135, PRAMEF19, RUNX1T1,
PPP4R4, E2F3, SLC10A2, SLFN11, SORCS2, ALDH1B1, HNMT, GRIA4, USP25, NUP98, TBC1D4, ANKDD1A, LOC391003, DDAH1, SH2D1A, ITIH6, SPAG5, APIP, KLRG1, DNAJB9, SLC25A21, MPZL3, AS3MT, MMP14, SORD,
PRKAA2, SEC11C, GOLPH3L, NUP43, ACOT1, ZEB1, AFG1L, TXNDC9, HCP5, SLC16A12, VEZT, PDHA1, RRM2, GTF2IRD2B, UTP23, CNTN5, RPTN, ACOT2, EPB41L5, SLC38A6, ENO4, MYLK3, PRPF38B, CCL2, CHST9,
TFEC, PTP4A1, KIAA0930, MBIP, ERCC4, CENPS-CORT, KRT27, MITD1, CORT, PFN4, RNF180, TRIM22, LYPD6, FXYD4, GPR84, PPM1B, NOTCH3, MYNN, TMEM200A, TBK1, LACTB2, ZNF614, KRT10, EEF1A1, BBS7,
ZDBF2, GLUD2, GTF2IRD2, ACTR3, URI1, DIMT1, ZNF454, LILRB5, SIGLEC9, DNAJC15, RCAN3, TLL1, DNAH7, LRRC19, SAXO2, FCRLB, XIRP2, ZNF567, KDM3A, CFHR4, ATP10D, SCARA3, C15orf32, TREM1, TTC38,
FER, AMDHD1, PHIP, LRIG3, GLT6D1, USH2A, TATDN3, GIMAP8, SLC15A5, PSD3, NECTIN2, MDH1B, EVI5, ZCCHC9, CLNS1A, CTBS, GNGT1, ELMOD1, CEP44, NARS1, PDE8A, PGM2L1, PLS1, WRNIP1, MRPL15,
ITGA4, UHRF1, MMD, ALDH5A1, SERPINB8, SAMD8, SAMD3, DNAJB14, MTRF1, DSP, TC2N, BAIAP2L1, CAV2, CDH19, LDAH, ZFP69, PKIB, DCPH1, NCEH1, SRSF1, DNAJC6, SOWAHC, AAK1, CDIP1, CAV1,
ZNF655, DYNLT5, SLC35D4, LRRC40, CCDC89, PLSCR1, ZNF548, VSNL1, RNF111, PLAC1, IGFBPL1, RNF103-CHMP3, C2CD4C, DPYD, AUH, FBXO9, RPS6KA6, UQCC5, NOAZFP, KLK6, FGL2, DMRTA1, HTR5A, SLC66A1LP, NELL2,
RBM17, CLXN, LRRC7, NPY5R, MMADHC, BBOF1, CHMP3, DDX18, TMEM165, ELOVL4, ANGPTL1, TEX36, NRG1, CCNA1, WNT16, ARL15, CLECL1, SULT1B1, HSPA6, CFTR, PRKAR2B, BMP2K, ADAMTS9, ZBTB6, SLC18B1,
VCPIP1, KBTBD3, PTPRN2, STRAP, GNB1, MAMDC2, L3MBTL3, ATP8B2, IQCH, RAG2, GABRA2, EML1, SVOPL, CEP76, SPCS3, FKTN, ZBED11, CFHR3, GSKIP, IGF2BP3, MFN1, SHROOM3, C11orf16, NR2C1, UBA6,
CBLN4, STEAP2, FRAS1, PGBD3, C1QL3, ARHGEF38, OGFRL1, CDC6, ZNF136, ZFP90, ARHGEF33, BLOC1S6, UBE2D1, MTMR2, MPPED2, SLITRK2, RFX3, SVIP, FHIP2A, ATP5MC3, NFATC2IP, WDR33, CRIPAK, NF1, ANKIB1,
ZFP3, SERPINA9, AGL, PKD2L2, IKBIP, LCORL, ITGAV, RIPK2, RIC1, RMDN2, LEPROTL1, PCMTD1, USP10, KCNA1, ZNF684, DNAJC8, ASTN2, LHX8, PTPRR, CPED1, COX7B, CEACAM8, HYAL4, GSDME, COMMD2,
TNNI1, SLC9A9, MTM1, DNM1L, RPS6KB1, WNT5A, ZNF552, NR2E3, KIF20B, VSX1, PCNX4, SLCO1C1, DCLK3, SEC24B, RPS6KA5, NDUFAF6, SLC10A7, NUP62CL, SPAG11B, STON1, KRTAP9-8, NECAB1, RAD54B, DYNC1I1, KRTAP9-9,
MAP2K6, COMMD8, KRTAP9-2, CMTM3, RAB18, PARG, RNF7, RLIG1, HSDL2, TM2D3, GAGE1, TRIM24, AFF4, PICALM, PIGG, RGS13, IGSF10, SETX, CFAP300, RNF141, SPTLC3, CCDC88A, NFKB1, DPY19L2, ZNF793,
GORAB, ZNF555, CYP1B1, NRK, LYAR, ITM2A, MS4A2, SLC39A6, RAD17, ZC3HAV1, TMEM68, CALCRL, VPS36, RGS20, CBR4, KATNBL1, PTPN22, CRY1, CIP2A, MESD, PPP2R5A, ZNF233, GLE1, NUF2, ACBD3,
ZNF562, DEPDC1, POTEA, TPH2, HAUS3, PALD1, CHMP2B, ZNF813, INSC, GOLGA6C, CD46, KRTAP9-3, SGPP1, IGSF5, STAM2, KLHL5, UVSSA, SPEF2, TRAPPC6B, PLOD2, TSTD3P, KIF23, CNTNAP3B, FGFR1OP2, EPHA3,
INTS6L, PON2, CNKSR2, SLC35G1, KRTAP9-4, POLQ, GOLGA6L9, MAT2A, LUM, FLT1, POLR3B, ARHGAP12, REEP3, MCFD2, ZNF587B, SLC19A4P, SELENOW, OTX2, SLC2A9, MEGF10, CIRSR, SAR1A, SOS1, SEM1, ATP6AP2,
SHPRH, LGR4, PAQR5, JCHAIN, CMC4, GOLGA8A, KCNMA1, AIMP1, NCOA4, MAL2, ARHGEF37, RSKR, NETO1, RSAD2, TERF1, RNF38, KRTAP5-2, SLC35A3, ZMPSTE24, GOLGA8B, RPS27L, SPAG1, TAFA2, CDV3, RSBN1L,
ARL14EP, METTL4, PGRMC1, PLN, SRP9, PPP3CA, PPM1E, ALG10B, TNFSF11, CYTIP, SPOPL, XPNPEP3, SNX15, UBE2A, ATG4C, ATP1A4, PIGK, CH25H, PCGF3, ERLIN1, KLHL7, TMEM50B, TAS2R20, RAP2A, TPMT,
LEPR, CA13, EYS, TIRAP, SAXO6, VPS41, PLAAT2, SLC38A1, MAP4K5, CCNT2, PRR13, METTL15, WDR17, ACTN2, CLASP2, KRTAP5-11, PEX1, NHLRC1, GNG5, TUBB2B, CCDC50, PSTPIP2, STX18, ADGRG4, KATNAL1,
PRKCB, MED30, HMGCS2, CKAP2, IRS1, MDFIC, NOS2, CSMD3, DTWD2, ERMP1, ZCCHC18, JMY, GPR180, MYB, INPP4A, PIGS, LAMTOR1, PPP1R3A, SPTSSB, KLF12, LRRN1, PCNP, ZNF260, PNLIP, LOC100505549,
PLEKHA5, NIFK, ZNF367, PRELID3B, CLHC1, ZNF501, ACTR8, HEATR5A, CHST15, FPGT, SETD3, SKP1
